Phenotype: embryonic/larval ganglionic tracheal branch 8
Species: Drosophila melanogaster
Database: FlyBase phenotype annotations (phenotypic class, or the anatomical structure affected)
Description: Any embryonic/larval ganglionic tracheal branch (FBbt:00000325) that is part of some tracheal metamere 8 (FBbt:00005033).
Identifier: FBbt:00000334
Synonyms: GB8
Parent terms: is a embryonic/larval ganglionic tracheal branch; part of tracheal metamere 8

Genes whose perturbation gives this phenotype (2):
- tkv (thickveins): tkv<8> (embryonic stage) PMID:7720555
- unpg (unplugged): unpg<r225> PMID:8582298; unpg<r1> PMID:8582298; unpg<r37> PMID:8582298
